KLHDC10 (Homo sapiens): relations recorded in curated interaction databases

KLHDC10 interacts with ARIH1 (BioGRID) [PMID 27565346]; C1QTNF1 (BioGRID) [PMID 33961781]; C1orf35 (BioGRID) [PMID 33961781]; CDC37 (IntAct) [PMID 25036637]; CERS6 (BioGRID) [PMID 33961781]; CFTR (IntAct/BioGRID) [PMID 26618866, 29924966, 31324722]; CUL2 (IntAct/BioGRID) [PMID 20562859, 21145461, 33961781]; CYLD (BioGRID) [PMID 31067453]; DCUN1D1 (IntAct/BioGRID) [PMID 21145461]; DEFA5 (IntAct/BioGRID) [PMID 28514442, 33961781]; ELOB (BioGRID) [PMID 31253590]; GIGYF1 (BioGRID) [PMID 33961781]; GLMN (IntAct/BioGRID) [PMID 28514442, 33961781]; HSPB8 (BioGRID) [PMID 33961781]; HVCN1 (BioGRID) [PMID 33961781]; IKZF1 (IntAct/BioGRID) [PMID 28514442, 33961781]; KCNH2 (BioGRID) [PMID 33961781]; KITLG (IntAct/BioGRID) [PMID 26186194, 28514442, 33961781]; LEMD3 (BioGRID) [PMID 33961781]; LOXL1 (BioGRID) [PMID 33961781]; MICALL2 (BioGRID) [PMID 36307841]; MOV10 (BioGRID) [PMID 22658674]; MYC (BioGRID) [PMID 35013218]; MYCN (BioGRID) [PMID 35013218]; NACC2 (BioGRID) [PMID 33961781].
KLHDC10 interacts with NEDD8 (IntAct/BioGRID) [PMID 21145461]; NUDCD3 (IntAct/BioGRID) [PMID 20562859, 25036637]; NXF1 (BioGRID) [PMID 22658674]; OPTN (BioGRID) [PMID 33545068]; PIK3CB (BioGRID) [PMID 33961781]; POTEG (BioGRID) [PMID 33961781]; PRKD1 (BioGRID) [PMID 33961781]; PRPF8 (BioGRID) [PMID 28515276]; PYCR1 (IntAct/BioGRID) [PMID 26186194, 28514442, 33961781]; PYCR3 (BioGRID) [PMID 33961781]; RAB3IL1 (BioGRID) [PMID 33961781]; RBM3 (BioGRID) [PMID 26472337]; RBX1 (BioGRID) [PMID 33961781]; RIGI (BioGRID) [PMID 32513696]; RIN3 (IntAct/BioGRID) [PMID 32552912]; SCRT1 (BioGRID) [PMID 33961781]; SH3GLB1 (BioGRID) [PMID 20562859]; SLC31A1 (BioGRID) [PMID 33961781]; SULF2 (BioGRID) [PMID 33961781]; TBC1D9 (BioGRID) [PMID 33961781]; TRERF1 (BioGRID) [PMID 33961781]; TRIM25 (BioGRID) [PMID 29117863]; UBE2M (BioGRID) [PMID 28581483]; UBXN7 (BioGRID) [PMID 26389662]; USP25 (BioGRID) [PMID 28619731].
KLHDC10 interacts with USP7 (IntAct/BioGRID) [PMID 20562859]; ZC3H18 (BioGRID) [PMID 29298432]; ZNF444 (BioGRID) [PMID 33961781]; ZNRF2 (BioGRID) [PMID 33961781].
KLHDC10 is in a complex with CUL2 (IntAct) [PMID 14681455, 22649776, 29779948, 32627813, 33909987]; ELOB (IntAct) [PMID 14681455, 22649776, 29779948, 32627813, 33909987]; ELOC (IntAct) [PMID 14681455, 22649776, 29779948, 32627813, 33909987]; RBX1 (IntAct) [PMID 14681455, 22649776, 29779948, 32627813, 33909987].